Urinary Bladder, Overactive
Homo sapiens, Harmonizome dataset CTD Gene-Disease Associations

Link: http://ctdbase.org/detail.go?type=disease&acc=MESH:D053201
Set type: disease
Association: gene-disease associations by manual literature curation
Measurement: association by literature curation

Genes (33):
TRPA1, ADCYAP1, NGF, EDN1, TAC1, MAPK3, MAPK1, FOS, IL1B, PTGS2, TRPV1, CALCA, BAX, TNF, NOS2, SLC22A2, RELA, BCL2, CASP3, PTGS1, IL12B, PDYN, CHRM3, CREB1, POMC,
CHRM2, VEGFA, SOD2, AVP, IL10, PLA2G4A, KNG1, AKT1
